# sox18

Organism: Homo sapiens
Source: Harmonizome dataset GeneRIF Biological Term Annotations
Set type: biological term
Association: gene-biological term associations from literature-supported statements describing functions of genes
Measurement: association by literature curation

SRY (sex determining region Y)-box 18. This gene encodes a member of the SOX (SRY-related HMG-box) family of transcription factors involved in the regulation of embryonic development and in the determination of the cell fate. The encoded protein may act as a transcriptional regulator after forming a protein complex with other proteins. This protein plays a role in hair, blood vessel, and lymphatic vessel development. Mutations in this gene have been associated with recessive and dominant forms of hypotrichosis-lymphedema-telangiectasia. [provided by RefSeq, Jul 2008] (NCBI Entrez Gene Database, 54345)

Genes (6):
- CLDN5 (claudin 5)
- MMP7 (matrix metallopeptidase 7)
- NFYA (nuclear transcription factor Y subunit alpha)
- SOX18 (SRY-box transcription factor 18)
- SP3 (Sp3 transcription factor)
- ZNF148 (zinc finger protein 148)
